# metamorphosis

Organism: Caenorhabditis elegans
Source: Gene Ontology annotations
Aspect: biological process
Evidence codes: IEA electronic annotation

A biological process in which an animal physically develops after birth or hatching, involving a conspicuous and relatively abrupt change in the animal's form or structure. Examples include the change from tadpole to frog, and the change from larva to adult. An example of this is found in Drosophila melanogaster.

Genes annotated directly (1):
- odd-2 (Protein odd-skipped-related 2): involved in, IEA

Identifier: GO:0007552
Parent terms: is a multicellular organism development; is a animal gross anatomical part developmental process
